microRNA set: GO0015385 sodium:hydrogen antiporter activity
Species: Homo sapiens
Database: miEAA, miRWalk GO mature

microRNAs (13):
- hsa-miR-103a-3p
- hsa-miR-106b-5p
- hsa-miR-122-5p
- hsa-miR-124-3p
- hsa-miR-16-5p
- hsa-miR-192-5p
- hsa-miR-21-5p
- hsa-miR-23b-3p
- hsa-miR-31-3p
- hsa-miR-331-3p
- hsa-miR-335-5p
- hsa-miR-421
- hsa-miR-93-5p
